Organism: Homo sapiens
Source: Enrichr library Rummagene transcription factors
Set type: gene sets mined from supplementary tables of open-access papers
Resource: https://rummagene.com/

Genes (32):
- FBXO32 (F-box protein 32)
- SNAPC1 (small nuclear RNA activating complex polypeptide 1)
- STEAP4 (STEAP4 metalloreductase)
- RRP1 (ribosomal RNA processing 1)
- OR1D2 (olfactory receptor family 1 subfamily D member 2)
- SF3B1 (splicing factor 3b subunit 1)
- PCDHA8 (protocadherin alpha 8)
- NUP214 (nucleoporin 214)
- CMPK1 (cytidine/uridine monophosphate kinase 1)
- HGS (hepatocyte growth factor-regulated tyrosine kinase substrate)
- OR1D4 (olfactory receptor family 1 subfamily D member 4)
- ORMDL1 (ORMDL sphingolipid biosynthesis regulator 1)
- ERBB4 (erb-b2 receptor tyrosine kinase 4)
- C1QTNF4 (C1q and TNF related 4)
- PHKG2 (phosphorylase kinase catalytic subunit gamma 2)
- ITSN2 (intersectin 2)
- SEMA5A (semaphorin 5A)
- SLC66A3 (solute carrier family 66 member 3)
- PCDHA6 (protocadherin alpha 6)
- TNP2 (transition protein 2)
- ACTR1A (actin related protein 1A)
- CLCF1 (cardiotrophin like cytokine factor 1)
- ABCC5 (ATP binding cassette subfamily C member 5)
- OAZ1 (ornithine decarboxylase antizyme 1)
- PODXL (podocalyxin like)
- ALDH16A1 (aldehyde dehydrogenase 16 family member A1)
- GALNTL6 (polypeptide N-acetylgalactosaminyltransferase like 6)
- FHAD1 (forkhead associated phosphopeptide binding domain 1)
- OR1D5 (olfactory receptor family 1 subfamily D member 5)
- ABCC2 (ATP binding cassette subfamily C member 2)
- GLB1 (galactosidase beta 1)
- TASOR2 (transcription activation suppressor family member 2)

Set: PMC10290283-biol-2022-0622-sm3.pdf-408-FOXJ2 FOXJ2
Study: PMC10290283
